Gene list: Satellite cells in Muscle
Species: Homo sapiens
Database: Enrichr library Descartes Cell Types and Tissue 2021
Set type: marker genes of a cell type
Resource: https://descartes.brotmanbaty.org/bbi/human-gene-expression-during-development/

Genes (51):
ADGRA1, AMH, ANKRD18B, BNC1, C1QTNF3, CADM2, CALN1, CCDC162P, CELA2B, CHRDL2, CLCN5, CNGA3, EDN3, ENPP7P10, ERFE, FGFR4, GALNT14, GCK, GDPD4, GRIA4, GSG1L, KRT40, LINC00992, LRFN2, LRRTM3,
MAGEC3, MAPK15, MEGF10, MT1M, MYEOV, MYF5, NEU4, NPY, NTN4, NXPH2, OPRD1, OTOF, PAX7, PITX3, POU4F1, RDM1, RGR, RN7SL37P, RNU6-1327P, RPS3AP25, SOX9, SPATS2L, TACR3, TSPAN12, USP44,
Y RNA
